Disease: coronin-1A deficiency
Species: Danio rerio
Database: Alliance of Genome Resources disease annotations
Description: A severe combined immunodeficiency that is an actin regulator when mutated results in SCID through inhibition of thymic egress of mature thymocytes into peripheral lymphoid organs.
Identifier: DOID:0060019
Synonyms: CORO1A-RELATED CONDITION; IMD8; immunodeficiency 8; immunodeficiency-8 with lymphoproliferation; SEVERE COMBINED IMMUNODEFICIENCY DUE TO CORO1A DEFICIENCY
Parent terms: is a severe combined immunodeficiency
Evidence codes: IEA electronic annotation

Associated genes (1):
- coro1a (coronin 1A): implicated via orthology, IEA based on CORO1A (Hsa)
